# transcription factor TFIIIB complex

Organism: Macaca mulatta
Source: Gene Ontology annotations
Aspect: cellular component
Evidence codes: IBA biological aspect of ancestor; IEA electronic annotation

A transcription factor complex that is involved in regulating transcription from RNA polymerase III (Pol III) promoters. TFIIIB contains the TATA-binding protein (TBP) and two Pol III-specific proteins, B'' and BRF.

Genes annotated directly (4):
- BDP1 (B double prime 1, subunit of RNA polymerase III transcription initiation factor IIIB): part of, IBA; IEA
- BRF1 (BRF1 RNA polymerase III transcription initiation factor subunit): part of, IBA
- BRF2 (BRF2 RNA polymerase III transcription initiation factor subunit): part of, IEA
- TBP (TATA-box binding protein): part of, IEA

Identifier: GO:0000126
Parent terms: is a RNA polymerase III transcription regulator complex
